Organism: Mus musculus
Source: MSigDB 2026.2.Mm, Mammalian Phenotype Ontology

Members (12):
Efnb2 Flt4 Foxc2 Heg1 Itga9 Lyve1 Mdfic Pdpn Ppp1r13b Prox1 Tie1 Vegfc

Gene set: MP_ABNORMAL_LYMPH_CIRCULATION
abnormalities in the flow of the lymph from the tissues into the veins of the circulatory system
Exact source: MP:0003659
